Phenotype: Aceruloplasminemia
Species: Homo sapiens
Database: Human Phenotype Ontology gene annotations
Description: Absence of ceruloplasmin in the blood.
Identifier: HP:0025498
Synonyms: Aceruloplasminaemia
Parent terms: is a Abnormal circulating ceruloplasmin concentration

Genes with this phenotype in their diseases (1):
- CP (ceruloplasmin): aceruloplasminemia (OMIM:604290); Aceruloplasminemia (ORPHA:48818, very frequent)
